# 4-FORMYLBENZOIC ACID

Organism: Homo sapiens
Source: DSigDB
Evidence: PubChem bioassay activity

Targets (2):
- ALDH1A1 (aldehyde dehydrogenase 1 family member A1): Potency 22.3872 uM
- NFE2L2 (NFE2 like bZIP transcription factor 2): Ratio Potency (uM) 63.1253 uM
